Gene list: intermediate stratum of m1Lim
Species: Mus musculus
Database: Enrichr library Allen Brain Atlas
Set type: genes expressed above or below the brain average in a brain structure
Resource: http://www.brain-map.org/

Up-regulated or higher (301):
Dsg4, Tnfsf18, CHST6, Wdsub1, Lipm, Or52i2, Abca1, Slc13a1, Ap1m2, Terf2ip, Dpys, Mgp, Pign, Nid1, Slain2, Lyg1, Gpr183, Pigh, Lox, Pdcd2l, Il1rl1, Sh2d1a, Hal, Prr9, Abca9,
Caprin2, Awat2, Ttpa, Serpinb13, Ap1g2, Hdac10, Cop1, Dclre1c, C5ORF28, Slc22a8, Pfn4, Dynlt5, Ppp1r42, Gcm1, Pros1, Plcxd3, Nr2e3, C5ORF46, Olfml3, Stk33, Serpinb7, Hrh4, Mos, Paqr5, Col1a1,
Myom1, Tifa, Arsi, Fgf5, Fam180a, Efemp1, Neurod4, Sema5b, C10ORF82, Grxcr1, Zfyve19, Tmprss11d, Sntg2, Hipk4, Ugt1a1, Rfesd, Notch3, Edn1, Dpy19l4, Snx4, Prmt7, Nxt2, Abo, Lrrc19, ZNF334,
Cdh4, Upk3b, Plxnc1, Neu4, Susd5, Nt5e, ZNF420, Mfng, Zbtb6, Glyat, Cavin4, Wnt3a, Sycp1, Ywhaz, Itgb2, Slc6a20b, Kctd19, Rasip1, Ugt3a1, Nfyc, Apoc4, Lat, Abcc6, Ccdc182, Cst8,
Bche, Zfp711, Clvs2, Ly6g6d, Aspn, Slc38a11, Upk1a, Hes3, Ddx4, Heph, Mbtd1, Cyth4, Or6f1, Hpgd, Taar9, Ildr1, Dcaf6, Zfp580, Trem1, Acsm5, Ube2l6, Foxd1, Gli2, St3gal6, Pcdha6,
Smpdl3b, Fam72a, Ripk1, Drd5, Sdr9c7, Gk5, Lbr, CYP3A7, Prdm6, Or4d5, Adamts7, Nr1h4, Cct6b, Tmem150b, Ripor3, Dlec1, Colec12, Slc24a1, Htr6, Plch1, Itm2a, Gbp6, Rab39a, Hp, Igf2,
Cnot6, Ahnak, Prrg4, Ly6g5c, Napsa, Slc16a12, LOC102723899, ZNF778, Dmrt1, C12ORF29, Il12rb2, Ighmbp2, Trim36, C1ORF52, Eya2, Ddr2, Fbn1, Nt5c2, Smoc1, Syap1, Lpo, Vwf, Ybey, Il18r1, Vtn,
C1ORF111, Spata4, Dnaaf4, Art1, ZNF226, Abhd15, Grp, Slc43a1, Crybb2, Or51f2, Gpr141, C16ORF78, C8ORF76, Gpr15, Pax5, Phldb1, Med1, Nup42, Bst1, Grpel2, Ninj2, Slc13a3, C2ORF73, Tktl2, Rhoh,
Atp2c2, Arrdc5, Il24, Diaph3, Commd1, Cdh19, Bfsp1, Upp1, Mmp10, Itgae, Pth2r, ZNF502, Skap1, Wrn, Bnc2, Adcy10, Tspo2, Cd209b, Vsig10l, Abca12, Sema3f, Pcca, Thbs2, Dkk1, C16ORF70,
Il1f10, Amn, Tlr3, Nfkbil1, Iapp, Gng5, C3ar1, Mmp27, Mill2, Rpp40, Or5i1, Eng, Klrd1, C15ORF40, Or51d1, Spint1, Ccdc82, Gjb6, Aqp8, Gli3, Fcgrt, Mad2l1bp, Myl9, Renbp, Dmrt3,
Myo1f, C1ORF185, Rps27l, Unc45b, Ackr5, Zpld1, Gpc5, Nid2, Prkag3, Krt79, Ucp1, Gnat2, Slc16a3, Vsig2, Tmem240, Wdr38, Unc13c, Calcrl, Rwdd4a, Eras, Foxc1, Nrl, Lcn2, Slc25a34, Tnfrsf18, Phex,
Slc6a13, Atr, Rhbdl2, Aldh1a2, OR8H1, Pask, Higd1c, Slc30a1, CMTM2, Arsk, Rnase9, Aebp1, Fam89a, Cxcr5, Wtip, Pabpc4l, Bmp2, Hephl1, Rnaseh2b, Trim68, Styk1, Zfp36, Sh3tc2, Rad9b, Socs4

Down-regulated or lower (300):
Clk2, Sec16a, Prss50, Hoxb1, Dmbt1, Atoh8, Rpl30, Plaat5, Nanos2, Rd3, T, Adamts6, Tbc1d10c, Pnpo, Cyb561d2, Cd72, Arpc2, Itfg2, Dusp9, Dram1, Cables1, Mfsd12, Psmg2, INS, Psme3ip1,
Slc10a1, Ptgs2, Dnajb7, Plekhm1, Armc1, Lin9, Mfrp, Pigf, Ntaq1, Hoxb3, Frem1, Qtgal, Tm7sf2, Gimap4, Fabp3, Dctn4, Tmc4, Ostm1, Auh, Spen, Ripk3, Wfdc5, Atg7, Ipo13, Anks3,
Mrps23, Greb1l, Ccdc117, Depdc7, LOC100130301, Fgf16, Srl, Xcl1, Ankrd13d, Ebpl, Ndufa7, Tapt1, Wasf1, Galr2, Dlgap5, Hacl1, Nsun6, Gins1, Mrpl50, Lemd3, Parp4, Msh4, Spmap2, Apom, Ankrd61,
Snrnp35, Myrip, Polr3e, Mgam, Abhd2, Tmtc1, Ppcdc, Tmem204, Fam81b, Papss1, Ddx55, Wbp1, Kif5c, TAS2R41, Gucy1b1, Lin52, Psen2, Slc5a9, Tmed3, Ift81, Pmepa1, Retreg1, Sit1, Tor2a, Adora3,
Bbs5, Exoc7, Avil, Cept1, Ralgapb, Ucp2, Zmynd15, Tmem114, Ltc4s, Mier3, Tctn2, Ghrh, Utp18, Bcl3, CCL3L3, Eif2s1, Gstm2, Xirp2, Bysl, Lin7c, Hlx, B3galt1, Cln6, Zbed3, Galc,
Bicc1, Tnfrsf11b, Brip1, Thada, Mnx1, Ddx3y, Nr2c2ap, ZNF208, Alpk2, Tigd4, Pak4, Rps17, Rnf38, Dbnl, Cpne2, Mospd2, Mettl9, Taf6, C22ORF23, Mcm4, Fosl1, Trim24, Fastkd2, P2rx2, Actbl2,
Pak1ip1, Cep295nl, Ankrd52, Stx3, Gns, Polr2a, Slc25a19, Ythdc1, Ccndbp1, Cyb5rl, Whrn, Copz1, Cxcr1, Ccdc122, Fam53c, Specc1l, Eps8l1, Lrrc8d, Psmd8, Tmem183a, Lin7a, Eid2b, Btg1, Barx2, Crybg2,
Rpap3, Cmpk1, C9ORF116, Cftr, Hsd17b10, Tada2b, Capn3, Akr1b1, Rpa2, Gpha2, Chrna2, Krt17, Ppp1r15b, Ttc27, Ebi3, Smtnl2, Tonsl, Morn1, Prpf18, Kctd20, Cdca7, Riox2, Xpnpep1, Tlx2, Mier2,
C15ORF27, Nfia, Rtl5, Gsx1, Mto1, Mxd3, Prap1, Fpgs, Dcaf10, Pdcd6, Shmt1, Wdr74, Tekt4, Ift27, Efna5, Tfap2d, Ccdc97, Ttl, Vma22, Tmem209, C12ORF10, C16ORF95, Rpl35, OR1S1, Ly6g6c,
Srd5a3, Gas2l1, Filip1, Chmp2b, Trub1, Fam117b, Irf8, Notch4, Utp25, Acbd4, Cryba4, Galnt2, Atf6, Dnaja4, Synj2bp, Entpd5, Exosc4, Obscn, Gc, Cdc14a, Tex261, Cd180, Tysnd1, Ncor1, Mindy1,
Cspp1, Il36a, Slc6a15, Med10, Rnf186, Gnai3, Lmf1, TNFRSF10A, Inhbe, Ubxn6, Ccdc86, Apobr, Ube2q2, Tmem121, Aldh1a3, Tmem186, Vps29, Lsm10, Slc7a5, Lrrc46, Dnai2, Smu1, Paics, Xrra1, Onecut2,
Rps10, Limd1, MZT2A, Aplf, Col4a4, Golga5, Ppp1r2, Phox2a, Fam170a, Rbbp9, Hmbs, RSPH3, Zfp879, Evi2b, Ipo5, Aaas, Thnsl2, Fsd2, Abhd14a, Mbd2, Plscr4, C9ORF85, Ap1g1, Prg3, Aldh1b1
